# neuronopathy, distal hereditary motor, type 2C

Organism: Homo sapiens
Source: GenCC gene-disease validity submissions

Genes (1):
- HSPB3 (heat shock protein family B (small) member 3): limited (autosomal dominant, Ambry Genetics); limited (autosomal dominant, Labcorp Genetics (formerly Invitae)) PMID:20142617 PMID:28135719; limited (autosomal dominant, PanelApp Australia) PMID:20142617 PMID:27549087

Identifier: MONDO:0013243
